Phenotype: Imperfect vocal cord adduction
Species: Homo sapiens
Database: Human Phenotype Ontology gene annotations
Identifier: HP:0005934
Parent terms: is a Vocal cord dysfunction

Genes with this phenotype in their diseases (1):
- MATR3 (matrin 3): Vocal cord and pharyngeal distal myopathy (ORPHA:600, frequent)
